Compound: TOTAROL
Species: Homo sapiens
Database: Probes & Drugs

Targets (4):
- FTSZ: biochemical pActivity 4.96
- HSP90AA1 (heat shock protein 90 alpha family class A member 1): biochemical pActivity 5.42
- NORA: biochemical pActivity 4.82
- PF3D7_1443900: biochemical pActivity 5.54
